Organism: Mus musculus
Source: MSigDB 2026.2.Mm, Mammalian Phenotype Ontology

Members (7):
- Pdzd7 (PDZ domain containing 7)
- Clrn1 (clarin 1)
- Tecta (tectorin alpha)
- Thrb (thyroid hormone receptor beta)
- Pjvk (pejvakin)
- Slc26a5 (solute carrier family 26, member 5)
- Otos (otospiralin)

Gene list: MP_DECREASED_COCHLEAR_MICROPHONICS
reduction of the bioelectric potentials produced by the hair cells of the organ of Corti in response to sound
Exact source: MP:0004414
